Organism: Rattus norvegicus
Source: Gene Ontology annotations
Aspect: biological process
Evidence codes: IBA biological aspect of ancestor; IEA electronic annotation; ISO sequence orthology

Genes annotated directly (9):
- Bbof1 (basal body orientation factor 1): acts upstream of or within, ISO
- Cfap46 (cilia and flagella associated protein 46): involved in, IEA
- Cfap54 (cilia and flagella associated protein 54): involved in, IEA; ISO
- Dnah1 (dynein, axonemal, heavy chain 1): acts upstream of or within, ISO
- Drc4 (dynein regulatory complex subunit 4): involved in, ISO
- Rsph4a (radial spoke head component 4A): involved in, IEA
- Rsph6a (radial spoke head 6 homolog A): involved in, IEA
- Spag16 (sperm associated antigen 16): acts upstream of or within, ISO
- Tekt4 (tektin 4): acts upstream of or within, ISO | involved in, IEA; IBA

Genes annotated directly: involved in, IEA; IBA (4):
Tekt3 Tekt5 Tekt1 Tekt2

Genes annotated directly: involved in, IBA (13):
- Dnah11 (dynein, axonemal, heavy chain 11)
- Dnah12 (dynein, axonemal, heavy chain 12)
- Dnah17 (dynein, axonemal, heavy chain 17)
- Dnah2 (dynein, axonemal, heavy chain 2)
- Dnah5 (dynein, axonemal, heavy chain 5)
- Dnah6 (dynein, axonemal, heavy chain 6)
- Dnah7 (dynein, axonemal, heavy chain 7)
- Dnah8 (dynein, axonemal, heavy chain 8)
- Dnah9 (dynein, axonemal, heavy chain 9)
- Dnai3 (dynein axonemal intermediate chain 3)
- Dnhd1 (dynein heavy chain domain 1)
- Dync2h1 (dynein cytoplasmic 2 heavy chain 1)
- Rsph9 (radial spoke head component 9)

Further genes annotated to more specific terms (202):
Adam3 Adcy3 Akap3 Akap4 Apob Armc12 Armc2 Armc3 Ash1l Atp1a4 Atp2b4 Bbs2 Bbs4 Cabcoco1 Cabs1 Cacna1e Catsper1 Catsper2 Catsper3 Catsper4 Catsperd Catspert Catsperz Ccdc146 Ccdc159
Ccdc181 Ccdc183 Ccdc188 Ccdc38 Ccdc39 Ccdc40 Ccnyl1 Celf3 Cep128 Cep131 Cep70 Cep78 Cfap107 Cfap119 Cfap126 Cfap141 Cfap144 Cfap157 Cfap161 Cfap20 Cfap206 Cfap210 Cfap251 Cfap276 Cfap43
Cfap44 Cfap45 Cfap47 Cfap52 Cfap53 Cfap57 Cfap58 Cfap61 Cfap65 Cfap68 Cfap69 Cfap70 Cfap77 Cfap90 Cfap95 Cfap97d1 Chrna7 Cimap1a Cimip2a Cimip2b Cimip2c Ddx4 Dnaaf11 Dnaaf6 Dnah3
Dnai1 Dnaja1 Dnali1 Dpcd Drc1 Drc5 Drc7 Drc9 Dusp21 Dusp3 Dzip1 Efcab6 Efcab9 Efhb Efhc1 Efhc2 Enkur Eno4 Fam170a Fsip2 Gapdhs Garin2 Garin3 Garin5a Garin5b
Gk2 H1f6 Hoatz Ift81 Ift88 Ing2 Inpp5b Insl6 Iqcn Iqub Kiaa0319l Klc3 Ldhc Lrrc23 Lrrc46 Ly6k Lztfl1 Meig1 Met Misfa Mns1 Mst1 Mycbpap Neurl1 Nme7
Nme8 Nphp4 Nsun7 Odad3 Pacrg Pdcl2 Pfn4 Pgk2 Pierce1 Pierce2 Pla2g3 Pltp Poc1b Prm3 Prss55 Qrich2 Rabl2 Ribc1 Ribc2 Ropn1 Ropn1l Saxo4 Septin12 Septin4 Slc22a14
Slc22a16 Slc9b1 Slc9b2 Slc9c1 Slirp Smcp Sord Spaca9 Spag6l Spag8 Spata33 Spef2 Spem1 Spem3 Spmip10 Spmip11 Spmip5 Spmip6 Spmip8 Spmip9 Taf7l Tbc1d21 Tektip1 Tektl1 Tex101
Tle6 Tmem232 Tmf1 Tnp1 Tnp2 Tpgs1 Tssk4 Tssk6 Ttc12 Ttc21a Ttll1 Ttll3 Ttll5 Ttll8 Tuba1a Tubb3 Tubb4a Tubb4b Tubb5 Tubb6 Txndc2 Ube2b Vdac3 Vps13a Wt1
Yif1b Zmynd12

GO term: cilium movement involved in cell motility
Movement of cilia mediated by motor proteins that contributes to the movement of a cell.
Identifier: GO:0060294
Parent terms: is a cilium movement; part of cilium-dependent cell motility
Child terms with annotated genes: flagellated sperm motility (218)
